microRNA set: protein-folding chaperone binding (GO:0051087)
Species: Homo sapiens
Database: miEAA, GO Annotations indirect mature

microRNAs (1297):
hsa-miR-7114-3p hsa-miR-4668-5p hsa-miR-539-5p hsa-miR-4694-5p hsa-miR-302e hsa-miR-5579-5p hsa-miR-544a hsa-miR-6742-3p hsa-miR-7160-5p hsa-miR-1206 hsa-miR-195-5p hsa-miR-2276-5p hsa-miR-6797-5p hsa-miR-122b-5p hsa-miR-6731-5p hsa-miR-6516-5p hsa-miR-548g-3p hsa-miR-1260b hsa-miR-4684-5p hsa-miR-6728-3p hsa-miR-486-5p hsa-miR-141-5p hsa-miR-6882-5p hsa-miR-3614-3p hsa-miR-4428
hsa-miR-1265 hsa-miR-6072 hsa-miR-330-5p hsa-miR-770-5p hsa-miR-182-5p hsa-miR-4434 hsa-miR-6133 hsa-miR-3609 hsa-miR-6868-5p hsa-miR-3922-3p hsa-miR-6811-3p hsa-miR-200c-3p hsa-miR-6780b-5p hsa-miR-216b-5p hsa-miR-4260 hsa-miR-8066 hsa-miR-7108-3p hsa-miR-1178-3p hsa-miR-526b-5p hsa-miR-3934-5p hsa-miR-6716-3p hsa-miR-130b-3p hsa-miR-3674 hsa-miR-548ae-3p hsa-miR-5003-3p
hsa-miR-4758-3p hsa-miR-149-3p hsa-miR-548v hsa-miR-296-5p hsa-miR-98-5p hsa-miR-136-5p hsa-miR-548g-5p hsa-miR-4693-3p hsa-miR-30d-5p hsa-miR-187-5p hsa-miR-203a-5p hsa-miR-4697-3p hsa-miR-519e-3p hsa-miR-517-5p hsa-miR-4524a-5p hsa-miR-195-3p hsa-miR-185-5p hsa-miR-4438 hsa-miR-6872-3p hsa-miR-4642 hsa-miR-302d-3p hsa-miR-3175 hsa-miR-6818-3p hsa-miR-125a-5p hsa-miR-3122
hsa-miR-107 hsa-miR-3160-3p hsa-miR-3064-5p hsa-let-7f-2-3p hsa-miR-5687 hsa-miR-19b-3p hsa-miR-199a-5p hsa-miR-548az-5p hsa-miR-610 hsa-miR-4441 hsa-miR-9500 hsa-miR-4487 hsa-miR-548ai hsa-miR-4312 hsa-miR-4660 hsa-miR-501-5p hsa-miR-495-5p hsa-miR-3605-5p hsa-miR-2682-3p hsa-miR-3129-5p hsa-miR-5000-3p hsa-miR-4777-5p hsa-miR-5197-5p hsa-miR-4272 hsa-miR-1289
hsa-miR-6753-5p hsa-miR-1915-5p hsa-miR-219b-3p hsa-miR-3916 hsa-miR-1233-5p hsa-miR-1233-3p hsa-miR-4709-3p hsa-miR-486-3p hsa-miR-6778-5p hsa-miR-8060 hsa-miR-6855-3p hsa-miR-6511b-3p hsa-miR-518c-5p hsa-miR-7113-5p hsa-miR-6513-5p hsa-miR-584-3p hsa-miR-3668 hsa-miR-4729 hsa-miR-5006-3p hsa-miR-5580-5p hsa-miR-338-5p hsa-miR-3939 hsa-miR-6748-5p hsa-miR-6887-3p hsa-miR-4469
hsa-miR-6847-3p hsa-miR-6750-5p hsa-miR-106a-5p hsa-miR-3130-5p hsa-miR-6809-3p hsa-miR-6779-5p hsa-miR-216a-3p hsa-miR-100-5p hsa-miR-548n hsa-miR-4677-3p hsa-miR-10b-5p hsa-miR-6870-5p hsa-miR-30b-3p hsa-miR-4482-5p hsa-miR-3929 hsa-miR-1292-3p hsa-miR-6511b-5p hsa-miR-33b-3p hsa-miR-6083 hsa-miR-363-5p hsa-miR-5581-3p hsa-miR-302f hsa-miR-129-5p hsa-miR-329-5p hsa-miR-3185
hsa-miR-6778-3p hsa-miR-24-3p hsa-miR-205-5p hsa-miR-1245b-5p hsa-miR-3658 hsa-miR-492 hsa-miR-3942-5p hsa-miR-138-5p hsa-miR-6859-3p hsa-miR-4709-5p hsa-miR-128-2-5p hsa-miR-3714 hsa-miR-5582-3p hsa-miR-6740-3p hsa-miR-4471 hsa-miR-3160-5p hsa-miR-636 hsa-miR-4317 hsa-miR-34c-5p hsa-miR-7-2-3p hsa-miR-5684 hsa-miR-6815-3p hsa-miR-4284 hsa-miR-1255a hsa-miR-4657
hsa-miR-6782-5p hsa-miR-548bb-3p hsa-miR-6849-3p hsa-miR-3935 hsa-miR-30c-1-3p hsa-miR-433-3p hsa-miR-4644 hsa-miR-541-3p hsa-miR-597-5p hsa-miR-3606-5p hsa-miR-4797-5p hsa-miR-4483 hsa-miR-3622b-3p hsa-miR-4533 hsa-miR-5010-5p hsa-miR-4534 hsa-miR-15b-5p hsa-miR-130b-5p hsa-miR-6734-3p hsa-miR-3690 hsa-miR-3685 hsa-miR-4279 hsa-miR-4720-5p hsa-miR-216b-3p hsa-miR-4723-5p
hsa-miR-141-3p hsa-miR-6792-5p hsa-miR-4781-5p hsa-miR-548aj-5p hsa-miR-448 hsa-miR-586 hsa-miR-6721-5p hsa-miR-6079 hsa-miR-4653-3p hsa-miR-6832-5p hsa-let-7f-1-3p hsa-miR-4691-5p hsa-miR-335-3p hsa-miR-6077 hsa-miR-1234-3p hsa-miR-92b-3p hsa-miR-129-1-3p hsa-miR-4294 hsa-miR-10a-5p hsa-miR-623 hsa-miR-4254 hsa-miR-660-3p hsa-miR-7156-3p hsa-miR-663a hsa-miR-6830-3p
hsa-miR-5586-3p hsa-miR-200a-3p hsa-miR-6834-5p hsa-miR-7157-5p hsa-miR-3692-3p hsa-let-7a-3p hsa-miR-3155a hsa-miR-6885-5p hsa-miR-1290 hsa-miR-7853-5p hsa-miR-219b-5p hsa-miR-4435 hsa-miR-5683 hsa-miR-593-3p hsa-miR-6763-5p hsa-miR-7107-5p hsa-miR-3190-3p hsa-miR-6876-3p hsa-miR-1470 hsa-miR-4768-5p hsa-miR-874-3p hsa-miR-194-5p hsa-miR-4786-5p hsa-miR-525-5p hsa-miR-580-3p
hsa-miR-15b-3p hsa-miR-888-3p hsa-miR-106b-5p hsa-miR-4446-3p hsa-miR-7114-5p hsa-miR-3613-3p hsa-miR-4772-3p hsa-miR-4274 hsa-miR-4695-3p hsa-miR-3126-5p hsa-miR-4741 hsa-miR-4282 hsa-miR-4721 hsa-miR-5006-5p hsa-miR-653-5p hsa-miR-7151-5p hsa-miR-622 hsa-miR-6507-5p hsa-miR-876-5p hsa-miR-505-3p hsa-miR-127-3p hsa-miR-140-3p hsa-miR-520e-3p hsa-miR-4713-5p hsa-miR-6838-5p
hsa-miR-548ah-3p hsa-miR-6769b-5p hsa-miR-181a-5p hsa-miR-3116 hsa-miR-128-3p hsa-miR-7855-5p hsa-miR-423-3p hsa-miR-6783-3p hsa-miR-93-5p hsa-miR-3118 hsa-miR-595 hsa-miR-4679 hsa-miR-5192 hsa-miR-6807-5p hsa-miR-146a-5p hsa-miR-378a-5p hsa-miR-6756-5p hsa-miR-4656 hsa-miR-3178 hsa-miR-1908-5p hsa-miR-6512-5p hsa-miR-1226-3p hsa-miR-3646 hsa-miR-3612 hsa-miR-3135b
hsa-miR-6808-5p hsa-miR-4436b-5p hsa-miR-4426 hsa-miR-642a-5p hsa-miR-4430 hsa-miR-608 hsa-miR-3174 hsa-miR-3119 hsa-miR-670-3p hsa-miR-8059 hsa-miR-6855-5p hsa-miR-6873-3p hsa-miR-4714-3p hsa-miR-4443 hsa-miR-3677-5p hsa-miR-532-3p hsa-miR-4795-5p hsa-let-7i-5p hsa-let-7b-5p hsa-miR-7110-3p hsa-miR-6076 hsa-miR-4700-3p hsa-miR-3167 hsa-miR-190a-5p hsa-miR-339-5p
hsa-miR-3616-3p hsa-miR-5691 hsa-miR-944 hsa-miR-6738-5p hsa-miR-450a-1-3p hsa-miR-1238-3p hsa-miR-218-5p hsa-miR-4790-3p hsa-miR-519b-3p hsa-miR-6131 hsa-miR-6865-3p hsa-miR-4799-3p hsa-miR-3156-5p hsa-miR-937-5p hsa-miR-92a-2-5p hsa-miR-329-3p hsa-miR-892c-3p hsa-miR-4307 hsa-miR-135b-5p hsa-miR-1298-5p hsa-miR-646 hsa-miR-8080 hsa-miR-558 hsa-miR-548f-5p hsa-miR-137-3p
hsa-miR-450b-5p hsa-miR-3675-3p hsa-miR-221-5p hsa-miR-5004-3p hsa-miR-1268b hsa-miR-504-3p hsa-miR-1228-3p hsa-miR-5589-3p hsa-miR-378j hsa-miR-645 hsa-miR-369-3p hsa-miR-378a-3p hsa-miR-524-5p hsa-miR-128-1-5p hsa-miR-5580-3p hsa-miR-4652-3p hsa-miR-1250-3p hsa-miR-4276 hsa-miR-20b-5p hsa-miR-3184-3p hsa-miR-5688 hsa-miR-3141 hsa-miR-2113 hsa-miR-23a-3p hsa-miR-548ao-5p
hsa-miR-3664-3p hsa-miR-1249-5p hsa-miR-4498 hsa-miR-4476 hsa-miR-514a-3p hsa-miR-4328 hsa-miR-522-3p hsa-miR-4651 hsa-miR-6726-3p hsa-miR-650 hsa-miR-875-3p hsa-miR-143-5p hsa-miR-6894-5p hsa-miR-491-5p hsa-miR-5681a hsa-miR-891a-3p hsa-miR-192-5p hsa-miR-1343-3p hsa-miR-6791-3p hsa-miR-3149 hsa-miR-2861 hsa-miR-4323 hsa-miR-6823-5p hsa-miR-577 hsa-miR-4676-3p
hsa-miR-3689c hsa-miR-7847-3p hsa-miR-1266-5p hsa-miR-129-2-3p hsa-miR-520c-3p hsa-miR-4665-5p hsa-miR-548ag hsa-miR-3943 hsa-miR-3940-3p hsa-miR-3691-5p hsa-miR-6806-3p hsa-miR-203b-3p hsa-miR-10b-3p hsa-miR-6764-5p hsa-miR-6811-5p hsa-miR-665 hsa-miR-562 hsa-miR-4789-5p hsa-miR-1911-3p hsa-miR-527 hsa-miR-1268a hsa-miR-4635 hsa-miR-548c-3p hsa-miR-8087 hsa-miR-3912-5p
hsa-miR-543 hsa-miR-148b-3p hsa-miR-21-3p hsa-miR-519d-3p hsa-miR-5589-5p hsa-miR-1976 hsa-miR-4659a-3p hsa-miR-548j-3p hsa-miR-1267 hsa-miR-4726-3p hsa-miR-5695 hsa-miR-4770 hsa-miR-526b-3p hsa-miR-376a-5p hsa-miR-1972 hsa-miR-7158-3p hsa-miR-3125 hsa-miR-1321 hsa-miR-373-3p hsa-miR-376c-5p hsa-miR-4650-3p hsa-miR-103a-3p hsa-miR-4524b-5p hsa-miR-3147 hsa-miR-4297
hsa-miR-1468-3p hsa-miR-26a-5p hsa-miR-92a-3p hsa-miR-3663-5p hsa-miR-155-3p hsa-miR-7977 hsa-miR-5047 hsa-miR-4516 hsa-miR-3064-3p hsa-miR-3157-3p hsa-miR-3155b hsa-miR-8485 hsa-miR-495-3p hsa-miR-2053 hsa-miR-100-3p hsa-miR-1909-3p hsa-miR-588 hsa-miR-658 hsa-miR-6862-5p hsa-miR-4310 hsa-miR-5697 hsa-miR-3123 hsa-miR-450a-2-3p hsa-miR-5196-3p hsa-miR-371a-5p
hsa-miR-362-3p hsa-miR-5011-3p hsa-miR-6511a-3p hsa-miR-4286 hsa-miR-548u hsa-miR-3152-3p hsa-miR-548aw hsa-miR-3202 hsa-miR-4778-5p hsa-miR-520h hsa-miR-4423-5p hsa-miR-4803 hsa-miR-3198 hsa-miR-3161 hsa-miR-4680-5p hsa-miR-1297 hsa-miR-1207-5p hsa-miR-365a-3p hsa-miR-1914-5p hsa-miR-4677-5p hsa-miR-6832-3p hsa-miR-6506-5p hsa-miR-8089 hsa-miR-20b-3p hsa-miR-6895-3p
hsa-miR-30a-3p hsa-miR-25-5p hsa-miR-4781-3p hsa-miR-4733-3p hsa-miR-4433a-3p hsa-miR-6890-5p hsa-miR-19a-3p hsa-miR-451a hsa-miR-429 hsa-miR-215-5p hsa-miR-3128 hsa-miR-6797-3p hsa-miR-5787 hsa-miR-7161-5p hsa-miR-510-5p hsa-miR-1296-3p hsa-miR-5585-5p hsa-miR-590-3p hsa-miR-1286 hsa-miR-3120-5p hsa-miR-1197 hsa-miR-6785-5p hsa-miR-222-3p hsa-miR-548ao-3p hsa-miR-6507-3p
hsa-miR-3913-3p hsa-miR-3622a-3p hsa-miR-6818-5p hsa-miR-6780a-5p hsa-miR-6892-3p hsa-miR-939-5p hsa-miR-511-3p hsa-miR-4510 hsa-miR-1587 hsa-miR-6842-3p hsa-miR-6879-5p hsa-miR-5584-3p hsa-miR-134-5p hsa-miR-4259 hsa-miR-4756-5p hsa-miR-6787-3p hsa-miR-625-5p hsa-miR-5694 hsa-miR-6803-5p hsa-miR-6127 hsa-miR-8076 hsa-miR-6781-3p hsa-miR-432-5p hsa-miR-203a-3p hsa-miR-424-5p
hsa-miR-8068 hsa-miR-7150 hsa-miR-1245b-3p hsa-miR-29a-3p hsa-miR-6842-5p hsa-miR-29b-1-5p hsa-miR-1343-5p hsa-miR-5197-3p hsa-miR-4490 hsa-miR-3115 hsa-miR-516a-3p hsa-miR-4641 hsa-miR-509-3p hsa-miR-4511 hsa-miR-1252-3p hsa-miR-548x-3p hsa-miR-7156-5p hsa-miR-4666b hsa-miR-5011-5p hsa-miR-3133 hsa-miR-200b-3p hsa-miR-21-5p hsa-miR-6801-3p hsa-miR-548e-5p hsa-miR-15a-5p
hsa-miR-3620-3p hsa-miR-330-3p hsa-miR-6810-3p hsa-miR-4767 hsa-miR-4698 hsa-miR-6073 hsa-miR-504-5p hsa-miR-4478 hsa-miR-4802-3p hsa-miR-2278 hsa-miR-532-5p hsa-miR-4749-5p hsa-miR-18a-5p hsa-miR-584-5p hsa-miR-6880-5p hsa-miR-103a-2-5p hsa-miR-6848-3p hsa-miR-3915 hsa-miR-3187-3p hsa-miR-3159 hsa-miR-223-5p hsa-miR-510-3p hsa-miR-4662b hsa-miR-326 hsa-miR-4707-3p
hsa-miR-142-3p hsa-miR-3150a-3p hsa-miR-377-3p hsa-miR-135a-5p hsa-miR-379-3p hsa-miR-4289 hsa-miR-199b-3p hsa-miR-3667-3p hsa-miR-150-5p hsa-miR-3074-5p hsa-miR-3652 hsa-miR-212-5p hsa-miR-302b-3p hsa-miR-921 hsa-miR-520a-3p hsa-miR-2110 hsa-miR-3148 hsa-miR-519e-5p hsa-miR-4505 hsa-miR-5000-5p hsa-miR-16-5p hsa-miR-412-3p hsa-miR-6877-3p hsa-miR-5698 hsa-miR-1185-1-3p
hsa-miR-6499-3p hsa-miR-5194 hsa-miR-7154-3p hsa-miR-579-3p hsa-miR-6764-3p hsa-miR-8071 hsa-miR-197-3p hsa-miR-4255 hsa-miR-1236-3p hsa-miR-890 hsa-miR-3065-5p hsa-miR-6875-3p hsa-miR-6846-5p hsa-miR-5088-3p hsa-miR-452-5p hsa-miR-4706 hsa-miR-34a-5p hsa-miR-4488 hsa-miR-570-3p hsa-miR-6801-5p hsa-miR-6509-3p hsa-miR-5007-3p hsa-miR-6848-5p hsa-miR-4768-3p hsa-miR-4724-5p
hsa-miR-4757-5p hsa-miR-7112-3p hsa-miR-4746-3p hsa-miR-4802-5p hsa-miR-338-3p hsa-miR-379-5p hsa-miR-4743-3p hsa-miR-585-3p hsa-miR-664b-3p hsa-miR-370-3p hsa-miR-6883-3p hsa-miR-4648 hsa-miR-6805-5p hsa-miR-302a-5p hsa-miR-6069 hsa-miR-328-5p hsa-miR-300 hsa-miR-342-3p hsa-miR-4775 hsa-miR-4755-3p hsa-miR-92a-1-5p hsa-miR-7111-5p hsa-miR-4744 hsa-miR-493-5p hsa-miR-7-1-3p
hsa-miR-6750-3p hsa-miR-4654 hsa-miR-498-5p hsa-miR-32-3p hsa-miR-6856-5p hsa-miR-125b-1-3p hsa-miR-760 hsa-miR-668-5p hsa-miR-7845-5p hsa-miR-516a-5p hsa-miR-18a-3p hsa-miR-1275 hsa-miR-6876-5p hsa-miR-1295b-3p hsa-miR-548s hsa-miR-5696 hsa-miR-20a-3p hsa-miR-887-5p hsa-miR-6829-3p hsa-miR-375-3p hsa-miR-1202 hsa-miR-96-5p hsa-miR-8054 hsa-miR-656-5p hsa-miR-6878-3p
hsa-miR-33a-3p hsa-miR-148a-3p hsa-miR-6798-5p hsa-miR-6756-3p hsa-miR-7852-3p hsa-miR-4695-5p hsa-miR-6866-5p hsa-miR-654-5p hsa-miR-4725-3p hsa-let-7b-3p hsa-miR-5572 hsa-miR-4764-3p hsa-miR-1283 hsa-miR-3659 hsa-miR-4287 hsa-miR-5689 hsa-miR-4764-5p hsa-miR-1281 hsa-miR-3928-5p hsa-miR-144-3p hsa-miR-3973 hsa-miR-6792-3p hsa-miR-190a-3p hsa-miR-4524a-3p hsa-miR-6752-5p
hsa-miR-6829-5p hsa-miR-4273 hsa-miR-7109-5p hsa-miR-7844-5p hsa-miR-561-3p hsa-miR-30a-5p hsa-miR-3620-5p hsa-miR-150-3p hsa-miR-4517 hsa-miR-483-5p hsa-miR-4466 hsa-miR-485-5p hsa-miR-1288-5p hsa-miR-3689a-3p hsa-miR-6511a-5p hsa-miR-4451 hsa-miR-6513-3p hsa-miR-8057 hsa-miR-3170 hsa-miR-4659b-3p hsa-miR-4736 hsa-miR-4697-5p hsa-miR-4712-5p hsa-miR-6859-5p hsa-miR-4472
hsa-miR-518c-3p hsa-miR-219a-1-3p hsa-miR-4650-5p hsa-miR-3689d hsa-miR-6751-5p hsa-miR-6820-3p hsa-miR-6736-3p hsa-miR-4672 hsa-miR-548au-3p hsa-miR-513b-3p hsa-miR-520d-3p hsa-miR-548ah-5p hsa-miR-1228-5p hsa-miR-1231 hsa-miR-216a-5p hsa-miR-5703 hsa-miR-4685-3p hsa-miR-4524b-3p hsa-miR-4647 hsa-miR-6787-5p hsa-miR-573 hsa-miR-5587-3p hsa-miR-4776-3p hsa-miR-133a-5p hsa-miR-3923
hsa-miR-2117 hsa-miR-548av-5p hsa-miR-206 hsa-miR-591 hsa-miR-3177-5p hsa-miR-106b-3p hsa-miR-873-5p hsa-miR-383-3p hsa-miR-4668-3p hsa-miR-3138 hsa-miR-1911-5p hsa-miR-155-5p hsa-miR-1303 hsa-miR-4755-5p hsa-miR-130a-5p hsa-miR-489-3p hsa-miR-3679-5p hsa-miR-3183 hsa-miR-552-3p hsa-miR-1182 hsa-miR-6857-3p hsa-miR-152-3p hsa-miR-3941 hsa-miR-143-3p hsa-miR-6868-3p
hsa-miR-214-3p hsa-miR-4999-3p hsa-miR-6501-5p hsa-miR-298 hsa-miR-2355-5p hsa-miR-6132 hsa-miR-183-3p hsa-miR-940 hsa-miR-4330 hsa-miR-6893-5p hsa-miR-135b-3p hsa-miR-4280 hsa-miR-1292-5p hsa-miR-6783-5p hsa-miR-542-3p hsa-miR-5193 hsa-miR-615-3p hsa-miR-421 hsa-miR-548x-5p hsa-miR-3179 hsa-miR-4258 hsa-miR-4267 hsa-miR-1208 hsa-miR-765 hsa-miR-384
hsa-miR-8085 hsa-miR-1914-3p hsa-miR-4682 hsa-miR-6759-5p hsa-miR-4786-3p hsa-miR-302c-3p hsa-miR-2116-3p hsa-miR-363-3p hsa-miR-637 hsa-miR-30e-3p hsa-miR-221-3p hsa-miR-4513 hsa-miR-4701-5p hsa-miR-6739-3p hsa-miR-3671 hsa-miR-4465 hsa-miR-6514-3p hsa-miR-181a-2-3p hsa-miR-6088 hsa-miR-3165 hsa-miR-6735-3p hsa-miR-382-5p hsa-miR-8056 hsa-miR-5002-5p hsa-miR-3926
hsa-miR-1-3p hsa-miR-23b-3p hsa-miR-4704-3p hsa-miR-4731-5p hsa-miR-626 hsa-miR-3200-3p hsa-miR-6833-5p hsa-miR-4759 hsa-miR-7106-5p hsa-miR-4769-5p hsa-miR-6766-5p hsa-miR-425-5p hsa-miR-6795-3p hsa-miR-4796-3p hsa-miR-29b-3p hsa-miR-802 hsa-miR-301a-3p hsa-miR-16-2-3p hsa-miR-2467-3p hsa-miR-6836-5p hsa-miR-29c-3p hsa-miR-194-3p hsa-miR-6765-3p hsa-miR-762 hsa-miR-4752
hsa-miR-6788-5p hsa-miR-7162-5p hsa-miR-214-5p hsa-miR-186-5p hsa-miR-6751-3p hsa-miR-30c-5p hsa-miR-518a-5p hsa-miR-6794-3p hsa-miR-4296 hsa-miR-512-5p hsa-miR-5581-5p hsa-miR-125b-5p hsa-let-7a-5p hsa-miR-1273h-5p hsa-miR-449b-5p hsa-miR-6749-3p hsa-miR-6824-3p hsa-miR-3529-5p hsa-miR-3622b-5p hsa-miR-105-5p hsa-miR-323a-3p hsa-miR-99b-5p hsa-miR-1229-3p hsa-miR-7978 hsa-let-7c-5p
hsa-miR-603 hsa-miR-3164 hsa-miR-409-3p hsa-miR-199a-3p hsa-miR-193b-5p hsa-miR-367-3p hsa-miR-607 hsa-miR-548o-3p hsa-miR-4779 hsa-miR-6840-3p hsa-miR-6717-5p hsa-miR-668-3p hsa-miR-4306 hsa-miR-30c-2-3p hsa-miR-30b-5p hsa-miR-766-5p hsa-miR-6074 hsa-miR-4496 hsa-miR-6822-3p hsa-miR-1248 hsa-miR-324-5p hsa-miR-548aq-3p hsa-miR-5191 hsa-miR-4322 hsa-miR-512-3p
hsa-miR-5690 hsa-miR-4789-3p hsa-miR-627-3p hsa-miR-4667-3p hsa-miR-6514-5p hsa-miR-494-3p hsa-miR-942-3p hsa-miR-4763-3p hsa-miR-5701 hsa-miR-6862-3p hsa-miR-3121-5p hsa-miR-4320 hsa-miR-548ba hsa-miR-6889-5p hsa-miR-6833-3p hsa-miR-6851-5p hsa-miR-1255b-5p hsa-miR-222-5p hsa-miR-519a-3p hsa-miR-196a-5p hsa-miR-1293 hsa-miR-539-3p hsa-miR-196b-5p hsa-miR-5590-3p hsa-miR-506-5p
hsa-miR-346 hsa-miR-3680-3p hsa-miR-3945 hsa-miR-888-5p hsa-miR-4671-3p hsa-miR-4649-3p hsa-miR-7-5p hsa-miR-6819-3p hsa-miR-3127-3p hsa-miR-6825-5p hsa-miR-5702 hsa-miR-548m hsa-miR-4666a-5p hsa-miR-4773 hsa-miR-6867-5p hsa-miR-411-5p hsa-miR-744-5p hsa-miR-6124 hsa-miR-3176 hsa-miR-1277-5p hsa-miR-1237-5p hsa-miR-656-3p hsa-miR-4712-3p hsa-miR-3681-3p hsa-miR-6795-5p
hsa-miR-17-5p hsa-miR-6732-5p hsa-miR-376a-2-5p hsa-miR-5584-5p hsa-miR-6835-5p hsa-miR-4531 hsa-miR-6516-3p hsa-miR-548aj-3p hsa-miR-4733-5p hsa-miR-548z hsa-miR-6891-3p hsa-miR-4738-3p hsa-miR-4722-5p hsa-miR-1250-5p hsa-miR-377-5p hsa-miR-3191-5p hsa-miR-570-5p hsa-miR-30d-3p hsa-miR-3666 hsa-miR-3713 hsa-miR-6129 hsa-miR-488-3p hsa-miR-6845-3p hsa-miR-1200 hsa-miR-766-3p
hsa-miR-3121-3p hsa-miR-127-5p hsa-miR-33a-5p hsa-miR-4778-3p hsa-miR-6800-3p hsa-miR-186-3p hsa-miR-8053 hsa-miR-1827 hsa-miR-520d-5p hsa-miR-574-5p hsa-miR-455-5p hsa-miR-515-3p hsa-miR-497-5p hsa-miR-4439 hsa-miR-1185-5p hsa-miR-4265 hsa-miR-4302 hsa-miR-3913-5p hsa-miR-505-5p hsa-miR-183-5p hsa-miR-2276-3p hsa-miR-644a hsa-miR-548am-3p hsa-miR-20a-5p hsa-miR-4295
hsa-miR-4722-3p hsa-miR-548ac hsa-miR-1306-5p hsa-miR-5693 hsa-miR-3190-5p hsa-miR-520b-3p hsa-miR-4739 hsa-miR-6877-5p hsa-miR-3691-3p hsa-miR-31-3p hsa-miR-3925-3p hsa-miR-6758-3p hsa-miR-659-3p hsa-miR-548ax hsa-miR-6838-3p hsa-miR-6747-3p hsa-miR-6837-5p hsa-miR-4675 hsa-miR-26a-2-3p hsa-miR-6504-5p hsa-miR-99a-5p hsa-miR-625-3p hsa-miR-106a-3p hsa-miR-6754-5p hsa-miR-325
hsa-miR-3972 hsa-miR-653-3p hsa-miR-4703-5p hsa-miR-28-3p hsa-miR-6086 hsa-miR-3925-5p hsa-miR-6758-5p hsa-miR-924 hsa-miR-675-5p hsa-miR-422a hsa-miR-6509-5p hsa-miR-7843-5p hsa-miR-3529-3p hsa-miR-4309 hsa-miR-4324 hsa-miR-3120-3p hsa-miR-204-5p hsa-miR-1910-3p hsa-miR-4464 hsa-miR-4643 hsa-miR-6822-5p hsa-miR-7109-3p hsa-miR-4632-5p hsa-miR-340-5p hsa-miR-507
hsa-miR-1287-5p hsa-miR-139-3p hsa-miR-32-5p hsa-miR-8073 hsa-miR-449a hsa-miR-6852-5p hsa-miR-335-5p hsa-miR-4527 hsa-miR-544b hsa-miR-142-5p hsa-miR-1253 hsa-miR-6784-3p hsa-miR-324-3p hsa-miR-5089-3p hsa-miR-30e-5p hsa-miR-5089-5p hsa-miR-519d-5p hsa-miR-6735-5p hsa-miR-301b-3p hsa-miR-708-5p hsa-miR-376b-5p hsa-miR-6846-3p hsa-miR-571 hsa-miR-6768-5p hsa-miR-1264
hsa-miR-1251-5p hsa-miR-4719 hsa-miR-3140-3p hsa-miR-655-3p hsa-miR-3616-5p hsa-miR-520g-3p hsa-miR-6796-5p hsa-miR-6843-3p hsa-miR-514b-3p hsa-miR-6745 hsa-miR-593-5p hsa-miR-7110-5p hsa-miR-619-5p hsa-miR-4694-3p hsa-miR-4748 hsa-miR-612 hsa-miR-149-5p hsa-miR-935 hsa-miR-211-5p hsa-miR-5587-5p hsa-miR-6503-5p hsa-miR-548d-3p hsa-miR-148a-5p hsa-miR-4447 hsa-miR-122-5p
hsa-miR-6826-3p hsa-miR-1284 hsa-miR-557 hsa-miR-1199-5p hsa-miR-4716-5p hsa-miR-4270 hsa-let-7c-3p hsa-miR-4750-3p hsa-miR-4463 hsa-miR-4271 hsa-miR-6776-3p hsa-miR-1266-3p hsa-miR-877-5p hsa-miR-6893-3p hsa-miR-6777-5p hsa-miR-1323 hsa-miR-6883-5p hsa-miR-3928-3p hsa-miR-6890-3p hsa-miR-545-5p hsa-miR-605-5p hsa-miR-548k hsa-miR-3662 hsa-miR-223-3p hsa-miR-4793-5p
hsa-miR-27b-3p hsa-miR-4525 hsa-miR-320a-3p hsa-miR-651-3p hsa-miR-519c-3p hsa-miR-3682-3p hsa-miR-3692-5p hsa-miR-6884-5p hsa-miR-4311 hsa-miR-224-3p hsa-miR-455-3p hsa-miR-6878-5p hsa-miR-6771-3p hsa-miR-511-5p hsa-miR-4436a hsa-miR-1295b-5p hsa-miR-6744-3p hsa-miR-936 hsa-miR-466 hsa-miR-331-3p hsa-miR-6793-3p hsa-miR-3919 hsa-miR-1305 hsa-miR-6805-3p hsa-miR-431-5p
hsa-miR-6813-3p hsa-miR-8084 hsa-miR-624-5p hsa-miR-3934-3p hsa-miR-9-5p hsa-miR-4518 hsa-miR-4747-5p hsa-miR-3137 hsa-miR-5003-5p hsa-miR-4742-5p hsa-miR-145-3p hsa-miR-4661-3p hsa-miR-6727-3p hsa-miR-4492 hsa-miR-4723-3p hsa-miR-23c hsa-miR-942-5p hsa-miR-6837-3p hsa-miR-4728-5p hsa-miR-513a-5p hsa-miR-153-3p hsa-miR-548t-5p hsa-miR-4667-5p hsa-miR-892b hsa-miR-4468
hsa-miR-410-3p hsa-miR-1910-5p hsa-miR-6817-3p hsa-miR-6130 hsa-miR-4703-3p hsa-miR-1909-5p hsa-miR-3163 hsa-miR-3686 hsa-miR-372-3p hsa-miR-520f-3p hsa-miR-6769a-5p hsa-miR-1180-5p hsa-miR-130a-3p hsa-miR-484 hsa-miR-548av-3p hsa-miR-4321 hsa-miR-27a-3p hsa-miR-6760-3p hsa-miR-151a-5p hsa-miR-1279 hsa-miR-5001-5p hsa-miR-6715a-3p hsa-miR-6788-3p hsa-miR-938 hsa-miR-520a-5p
hsa-miR-1185-2-3p hsa-miR-5588-5p hsa-miR-4486 hsa-miR-454-3p hsa-miR-3689b-3p hsa-miR-767-5p hsa-miR-4685-5p hsa-miR-3142 hsa-miR-3678-3p hsa-miR-7151-3p hsa-miR-3194-3p hsa-miR-7152-5p hsa-miR-1301-3p hsa-miR-1912-3p hsa-miR-515-5p hsa-miR-6887-5p hsa-miR-93-3p hsa-miR-365b-3p hsa-miR-6769b-3p hsa-miR-26b-5p hsa-miR-548h-3p hsa-miR-25-3p hsa-miR-132-5p hsa-miR-3124-3p hsa-miR-939-3p
hsa-miR-6760-5p hsa-miR-5196-5p hsa-miR-98-3p hsa-miR-101-3p hsa-miR-3976 hsa-miR-302a-3p hsa-miR-516b-3p hsa-miR-587 hsa-miR-638 hsa-miR-1225-3p hsa-miR-6839-5p hsa-miR-8063 hsa-miR-744-3p hsa-miR-6741-5p hsa-miR-4446-5p hsa-miR-124-3p hsa-miR-6504-3p hsa-miR-28-5p hsa-miR-4700-5p hsa-miR-4491 hsa-miR-193a-3p hsa-miR-132-3p hsa-miR-122b-3p hsa-miR-1285-3p hsa-miR-545-3p
hsa-miR-1915-3p hsa-miR-374c-5p hsa-miR-145-5p hsa-miR-1247-3p hsa-miR-922 hsa-miR-503-5p hsa-miR-193b-3p hsa-miR-6722-3p hsa-miR-4436b-3p hsa-miR-1304-3p hsa-miR-877-3p hsa-miR-4756-3p hsa-miR-508-5p hsa-miR-26a-1-3p hsa-miR-548q hsa-miR-6080 hsa-miR-6875-5p hsa-miR-6886-3p hsa-miR-367-5p hsa-miR-582-5p hsa-miR-4253 hsa-miR-3136-5p
